# N-acetyl-gamma-glutamyl-phosphate reductase (NADP+) activity

Organism: Candida tropicalis MYA-3404
Source: Gene Ontology annotations
Aspect: molecular function
Evidence codes: IEA electronic annotation

Catalysis of the reaction: N-acetyl-L-glutamate 5-semialdehyde + NADP+ + phosphate = N-acetyl-5-glutamyl phosphate + NADPH + H+.

Genes annotated directly (2):
- ARG5,6 (bifunctional acetylglutamate kinase/N-acetyl-gamma-glutamyl-phosphate reductase): enables, IEA
- HOM2 (aspartate-semialdehyde dehydrogenase): enables, IEA

Identifier: GO:0003942
Parent terms: is a oxidoreductase activity, acting on the aldehyde or oxo group of donors, NAD or NADP as acceptor
